Set: Bacterial invasion of epithelial cells
Species: Mus musculus
Database: Enrichr library KEGG 2019 Mouse
Set type: genes taking part in a curated pathway
Resource: https://www.kegg.jp/

Genes (74):
4930544G11Rik, Actb, Actg1, Arhgap10, Arhgef26, Arpc1a, Arpc1b, Arpc2, Arpc3, Arpc4, Arpc5, Arpc5l, Bcar1, Cav1, Cav2, Cav3, Cbl, Cd2ap, Cdc42, Cdh1, Clta, Cltb, Cltc, Crk, Crkl,
Ctnna1, Ctnna2, Ctnna3, Ctnnb1, Cttn, Dnm1, Dnm2, Dnm3, Dock1, Elmo1, Elmo2, Elmo3, Fn1, Gab1, Hcls1, Ilk, Itga5, Itgb1, Mad2l2, Met, Pik3ca, Pik3cb, Pik3cd, Pik3r1, Pik3r2,
Pik3r3, Ptk2, Pxn, Rac1, Rhoa, Rhog, Septin1, Septin11, Septin12, Septin2, Septin3, Septin6, Septin8, Septin9, Shc1, Shc2, Shc3, Shc4, Src, Vcl, Was, Wasf1, Wasf2, Wasl
